# manganese ion transport

Organism: Homo sapiens
Source: Harmonizome dataset GO Biological Process Annotations 2023
Set type: biological process
Association: gene-biological process associations from curated gene annotations
Measurement: association by literature curation

The directed movement of manganese (Mn) ions into, out of or within a cell, or between cells, by means of some agent such as a transporter or pore. (Gene Ontology, GO_0006828)

Genes (9):
SLC41A2, SLC11A1, ATP2C2, TMEM165, SLC11A2, ATP2C1, SLC39A8, SLC39A14, SLC30A10

Link: http://amigo.geneontology.org/amigo/term/GO_0006828
